CAMK2D (calcium/calmodulin dependent protein kinase II delta)
Homo sapiens, KEA3, prePPI library

Content: binding partners predicted by PrePPI

Interacting proteins (569):
HIPK4, PPFIA3, NUAK2, KSR1, ANKS6, DCBLD2, NOTCH1, UBR2, SCYL2, MARK4, ACTB, FGFR1, IKBKE, EPHA10, PKN3, EBAG9, MYLK, PTK7, NEK10, ILK, LATS1, CISH, PRP4K, AKT1, SIK3,
LRRK1, RIPK2, MAPKAPK5, CDC42BPG, GRK6, STK35, PPFIA4, ACVR2A, PRKCQ, PHKG1, MAPK10, SPEG, MAST1, MAPK8IP3, MAP3K4, YWHAH, AURKC, MAPT, MYL10, HDAC2, IFT57, DMPK, PRKACG, TGFBR1, SRPK1,
SMAD4, CAMK2B, ASB10, FLNC, ULK2, DDR2, CDK11B, CEP170, BMX, SMPD3, ABTB2, JAK1, BIRC6, TLK2, UHMK1, PLS3, RPS6KB1, DLG4, MAP3K20, FGFRL1, MAP3K3, TAOK2, YWHAZ, MAPK3, MELK,
SRPK2, PPP1R12B, ERBIN, MAP2K5, PKIA, WNK4, MRPL11, CUL3, MARK3, STK17B, OXSR1, FRK, TLK1, NFKB1, CSNK1G3, AURKB, SHC1, PARP1, STIP1, IGFBP5, MAPK14, ROCK2, TNNI3K, CDC42BPA, CDKN1B,
STK38L, STK38, DCLK2, MTPN, STK32C, PIK3R1, GATA4, BCR, NIN, ROCK1, GSK3A, UBE3A, CDH4, PAK3, TSHR, SOCS3, CGRRF1, CDK11A, PML, HAUS2, FEM1C, MTOR, INSRR, SPATA24, MAP4K1,
TSSK6, CCNG1, YWHAE, PLA2G6, DIPK1B, STAT1, ADORA1, RPS6KA2, HNRNPK, NRG1, NEK4, NOS1, PPFIBP2, SRMS, MAST3, PDGFRB, MAPKAPK2, RB1, ACVR1B, EIF4B, MAP3K8, TTC5, ATRN, YWHAQ, HSP90AB1,
SNRK, DLG1, RPS6KA5, CALML3, ALK, GRIN1, CSNK2A2, CSNK1E, MAP3K12, MAPKAPK3, SPTBN1, TNKS2, MAST2, ASB14, DYRK1B, RAF1, DAPK3, NEK7, SRC, LTBP4, TMOD3, EPHA7, CLK2, RIPK3, PPP1R16A,
RPS18, AKT3, ESR1, HDAC4, RCN1, CDKN2A, NCK1, CDK13, MAP4K4, CHEK1, PTPN11, TAOK1, KALRN, GAK, NPR1, SIK2, AKTIP, DCLK1, TESK2, SOCS5, LIMK1, PPP2CA, RIOK3, WASF3, TIRAP,
ITGB2, SEMA3F, NLK, PRKX, MAP4K2, CAV1, ROR1, NRP1, ASB1, NEK6, SGK1, PRKD2, CEP76, CSNK2A3, STAT5A, CDK9, ABI1, ARRB2, HDAC1, EPHB6, TNPO2, CREB1, DNAL4, MYLK4, RET,
CAMKV, STK25, PRKACB, STK11, PRKACA, PAK2, DYRK1A, EXTL3, CCND1, ITGA4, SIK1, CAMKK1, WNK2, PPP3R1, ARHGAP25, RPS6KC1, ANKRD28, YWHAB, MOAP1, IKBKB, FXR2, MAP3K5, WNT4, TRIB2, TRIB3,
RIPK1, EZR, PLK1, CDKN2D, DACT2, HBEGF, SOCS1, ABL2, TSSK1B, RASA1, STK39, MYC, ECHS1, LATS2, NTRK3, CSNK1D, GRIN2B, FLNA, MYLK2, EP300, PRKD3, TNKS, GRK1, MAGEB4, PRKCE,
PIM3, STK24, DBNL, MAPK1, MAK, TP73, FGFR2, NRBP1, JAK3, CAMK2G, FAM171B, COPB1, IRS1, SOCS6, DAPK2, ERN2, CASK, PPEF1, AAK1, SOCS2, LIMK2, CAMK1, PDPK1, NOS3, TTBK2,
MAPK9, ULK1, GRK2, CDK17, MAP2, ACVRL1, FYN, DDX5, PLK3, PSKH1, IGF1R, EML5, MAPK15, CCNB1, RNF6, CDC42BPB, STK4, STYK1, SFN, PLCG1, MADD, MINK1, KIF5B, BCL2, NEK8,
STK33, BRSK2, ANKRD13C, MAPK8IP1, MAP2K1, FER, DAPK1, RAD23B, MARK1, PRKCD, GOLGA4, PRKAA2, CDKL2, GSK3B, ESYT2, EPHA4, CALU, CDK14, JAK2, IBTK, PRKCI, MAP4K3, CCNE1, AR, GRK5,
MAP3K10, VAV2, FN1, SMAD3, MAP4K5, HNRNPA2B1, EPHB4, LCK, CDKL1, BMPR1A, BMPR2, FLT4, SCRN2, ANKRD44, ZEB2, NEK3, PIK3CA, FOXP3, STAT3, CAMK2D, MAP3K1, BRAF, SBK1, BCL6, STAT5B,
PKN2, ASPG, TP53, FASN, DAB2, RPS6KA3, SPTBN4, CSNK1G1, STK3, PRKAA1, CAMK4, FNDC3B, YES1, LYN, PAK1, PPARG, HNMT, CDK18, CAMK1G, JUN, EPHA3, TNK2, PTK6, CDKN1A, PRKG2,
PEAK1, EPHA1, MAPK4, PRKCZ, ACTN2, ADD2, NEK11, PTK2B, CSNK1A1, HIPK3, PRKD1, ESR2, CSNK1G2, MAP3K7, CD5, PNCK, ITGB3, SGK3, ARL2BP, PRKCH, OBSCN, STK32B, CILK1, AMHR2, TNK1,
MAPK6, ULK4, MAPK8, ACTN1, ANKRD65, STK17A, CDK6, PRKCB, DRC8, MATK, ANKRD24, INVS, HIPK2, YWHAG, TOR1AIP1, PXK, SMAD2, CDK5R1, MARK2, NUAK1, EIF2AK3, DYRK2, CAMKK2, FKBP1B, PRKCA,
MASTL, CCND2, TSSK3, PRKCG, PRKAR1B, PPP2R1A, GRB2, EPHB3, MAP3K6, RTN4, CLK4, CDK2, CDKN2C, SUMO1, RPS4X, FGFR3, MAPK11, NRCAM, AURKA, ITGB1, TRIO, MAP3K13, PRKG1, NIM1K, MAST4,
KAZALD1, IQCF1, NCK2, RPS6KA1, ERBB3, SLK, STK40, IKBKG, OGFR, TNIK, BTG1, NPM1, RPS6KA4, KRCC1, GNAS, INSR, ENO1, NSD3, FGFR4, SPTAN1, CAMK1D, BCAR1, GLRA1, DENND1B, CDK1,
NEDD9, RYK, BLK, ITCH, BTK, PLK2, EGFR, TAOK3, PSMD10, KIDINS220, CHUK, ITK, IRAK4, CREM, CSNK2A1, BLZF1, ACTN3, PHKG2, VIM, TGFBR2, HACE1, MAP3K2, HIPK1, TRIB1, PTK2,
ADAM10, MTMR6, NEK1, TSSK4, ASB7, PKN1, ITGB7, IRAK1, PPP1R12A, ATP1B1, RYR1, HSP90AA1, ABL1, GIT1, NOTCH2, CYLD, APP, ACVR1C, GRK4, NDUFA8, ITPR3, RPS6KB2, NEK9, AKT2, ELAVL1,
SGK2, IFNGR2, BANP, CAMK2A, PDGFRA, CACNA1A, MYLK3, RPS6KA6, HNF4A, MAP2K7, PSKH2, ATM, ACVR1, CRIM1, PPFIA2, CD44, PYGO2, ANKRD37, CIT
